Organism: Mus musculus (genes given as human orthologs)
Source: Harmonizome dataset MPO Gene-Phenotype Associations
Set type: phenotype
Association: gene-phenotype associations from phenotyping studies of knockout mice
Measurement: association by various assays depending on phenotype

Genes (440):
ACOX1, ACTB, ACVR2A, ADIPOR2, ADRA1B, AFF4, AGO4, AGPS, AGTPBP1, AHR, AKAP12, AKAP9, ALKBH1, ALKBH5, ALMS1, AMH, AMHR2, APC, AR, ARID5B, ARL4A, ARX, ASPM, ASZ1, ATAT1,
ATM, ATN1, ATR, BAX, BCL2L1, BCL2L2, BCO2, BGLAP, BMAL1, BMP4, BMP8B, BOLL, BRCA1, BRCA2, BUB1, CADM1, CAMK4, CBX2, CBX3, CCDC169-SOHLH2, CCNA1, CCNB1IP1, CCND2, CCNE2, CD9,
CDK2, CDK4, CDKN1C, CDKN2A, CDKN2C, CDKN2D, CENPB, CFTR, CGA, CHST8, CHTF18, CIB1, CKS2, CLCN2, CLDN11, CLPP, CNBD2, CNOT7, COL1A1, CPAP, CPEB1, CREM, CRISP1, CSF2, CSHL1,
CTCFL, CTSV, CTTN, CUL4A, CYP11A1, CYP19A1, CYP26B1, CYP27B1, CYP7B1, DAZ2, DAZAP1, DDX25, DDX4, DEDD, DHCR24, DHH, DMC1, DMRT1, DMRTC2, DNAJA1, DNAJC6, DND1, DNMT3L, DPY19L2, DRD2,
DYNLT2, E2F1, EBF2, EDA, EGR1, EGR4, EHD1, EHD4, EIF2S2, EIF4G3, ELOVL2, EMX2, ENO4, EPB41L2, ESR1, ETV5, EWSR1, EXO1, FADS2, FANCA, FANCC, FANCD2, FANCG, FANCL, FANCM,
FGF9, FHL5, FIGLA, FKBP4, FKBP6, FNDC3A, FOXC1, FOXL2, FOXN1, FOXP3, FSHB, FSHR, FUS, FXR1, FYN, FZD1, GADD45G, GAL, GAL3ST1, GALP, GATA4, GBA2, GDF9, GGT1, GHR,
GJA1, GNPAT, GNRH1, GNRHR, GOLGA3, GPRC6A, GTF2A1, GTF2I, GTSF1, H2AX, HDAC2, HELQ, HFM1, HIP1, HMGA1, HMGA2, HMOX1, HORMAD1, HORMAD2, HOXA10, HOXA11, HPRT1, HSD17B4, HSF2, HSP90AA1,
HSPA2, HSPA4, HTR1B, ING2, INHBA, INSL3, INSL6, IP6K1, IRS2, JAM3, JMJD1C, KATNAL1, KATNB1, KDM3A, KIF18A, KISS1, KISS1R, KIT, KITLG, KL, KLHL10, LAMA2, LEP, LFNG, LHB,
LHCGR, LHX1, LHX3, LHX9, LIMK2, LIN28A, LIPC, LIPE, LMNA, LMTK2, LOC101929327, LPIN1, LRAT, M1AP, MAD2L2, MAEL, MAGEL2, MAN2A2, MAP2, MAP3K4, MAP7, MARK2, MCM8, MCM9, MCPH1,
MDC1, MEI1, MEI4, MEIOB, MIDN, MLH1, MLH3, MMP14, MNS1, MORC1, MOV10L1, MSH4, MSH5, MST1R, MTHFR, MYBL1, NANOS2, NANOS3, NCOA1, NCOA2, NCOA3, NDC1, NEK1, NHLH2, NKD1,
NKX2-1, NOBOX, NOS1, NOS3, NPC1, NPEPPS, NPHP1, NPPC, NPR2, NR0B1, NR0B2, NR2C2, NR2F2, NR5A1, NUPR1, NXF2, OCA2, OSR1, OTX1, OTX2, OVOL1, PAFAH1B1, PAFAH1B2, PANK2, PAPOLB,
PARL, PATZ1, PAX8, PCSK1, PCYT1B, PDPK1, PEG3, PEPD, PEX7, PFDN5, PHF13, PICK1, PIN1, PIWIL1, PIWIL2, PIWIL4, PLD6, PLEKHA1, PLK4, PMS2, POLG, PORCN, POSTN, PPM1D, PPP1CC,
PRDM1, PRDM9, PRDX4, PROKR2, PROP1, PSAP, PSIP1, PSMC3IP, PTDSS2, PTGS2, PTH2, PTP4A2, PTPN6, PTS, PTTG1, PUM1, PUM2, RABL2A, RAD18, RAD21L1, RAD23B, RAD51C, RANBP9, RDH10, REC8,
RLN1, RNF168, RNF17, RNF8, ROR2, RPL29, RSPO1, RXFP1, RXFP2, SAFB, SBF1, SEPTIN12, SGO2, SGPL1, SH2B1, SH2D3C, SIAH1, SIRT1, SIX5, SLC12A2, SLC14A1, SLC19A2, SLC25A31, SLC26A4, SLC4A2,
SLX4, SMAD1, SMC1B, SMPD3, SNAI2, SNORD50A, SNORD50B, SNRPE, SOD1, SOHLH1, SOX2, SOX3, SOX8, SOX9, SP4, SPAG16, SPATA22, SPINK2, SPMAP2, SPO11, SRY, STAR, STC2, STRBP, STUB1,
STX2, SULT1E1, SUN1, SYCE1, SYCE2, SYCE3, SYCP1, SYCP2, SYCP3, TAF4B, TAF7L, TASP1, TBC1D20, TBPL1, TBPL2, TCF21, TDRD1, TDRD5, TDRD6, TDRD7, TDRD9, TDRKH, TERC, TERT, TET1,
TEX12, TEX14, TEX15, TGFB2, TIAL1, TINF2, TKT, TMF1, TNF, TP53, TP63, TPST2, TRIM28, TRIP13, UBB, UBE2B, UBE2D2, UBE2Q1, UBE3A, UBR2, USP1, UTP14C, VGF, VPS54, VRK1,
WDR48, WNT4, WT1, WWOX, XPA, YBX2, YBX3, ZBTB16, ZC3HC1, ZFP42, ZGLP1, ZNF148, ZNF274, ZNF384, ZP3

Gene set: abnormal sex determination
Anomaly of primary or secondary sexual development or characteristics. (Human Phenotype Ontology, HP_0012244)
Link: http://www.informatics.jax.org/searches/Phat.cgi?id=MP:0002210
